Organism: Mus musculus
Source: miEAA, GO Annotations indirect mature

microRNAs (30):
mmu-miR-1188-5p mmu-miR-1194 mmu-miR-1195 mmu-miR-1224-5p mmu-miR-129-5p mmu-miR-149-5p mmu-miR-1906 mmu-miR-24-3p mmu-miR-3065-5p mmu-miR-3082-5p mmu-miR-3089-5p mmu-miR-3106-5p mmu-miR-324-3p mmu-miR-329-3p mmu-miR-340-5p mmu-miR-362-3p mmu-miR-362-5p mmu-miR-375-3p mmu-miR-377-3p mmu-miR-425-5p mmu-miR-494-3p mmu-miR-503-5p mmu-miR-5110 mmu-miR-541-5p mmu-miR-546
mmu-miR-667-3p mmu-miR-669b-5p mmu-miR-758-3p mmu-miR-7b-5p mmu-miR-9-5p

microRNA set: presynaptic endocytic zone (GO:0098833)
